# Decreased Susceptibility To Xenobiotic Induced Morbidity/Mortality MP:0009767

Organism: Mus musculus
Source: Enrichr library MGI Mammalian Phenotype Level 4 2024
Set type: genes associated with a phenotype
Resource: http://www.informatics.jax.org/

Genes (33):
- A4galt (alpha 1,4-galactosyltransferase)
- Ace (angiotensin I converting enzyme)
- Ahr (aryl-hydrocarbon receptor)
- Casp4 (caspase 4, apoptosis-related cysteine peptidase)
- Cat (catalase)
- CCL13
- Clec4d (C-type lectin domain family 4, member d)
- Creb3l3 (cAMP responsive element binding protein 3-like 3)
- Cyp1a1 (cytochrome P450, family 1, subfamily a, polypeptide 1)
- Cyp2e1 (cytochrome P450, family 2, subfamily e, polypeptide 1)
- Dnase1 (deoxyribonuclease I)
- Drd1 (dopamine receptor D1)
- Drd2 (dopamine receptor D2)
- Fcer1g (Fc receptor, IgE, high affinity I, gamma polypeptide)
- Gnaz (guanine nucleotide binding protein, alpha z subunit)
- Il33 (interleukin 33)
- Insr (insulin receptor)
- Kdm1a (lysine (K)-specific demethylase 1A)
- Map3k8 (mitogen-activated protein kinase kinase kinase 8)
- Mgst2 (microsomal glutathione S-transferase 2)
- Mmp9 (matrix metallopeptidase 9)
- Mtdh (metadherin)
- Npy1r (neuropeptide Y receptor Y1)
- Oprm1 (opioid receptor, mu 1)
- Peli1 (pellino 1)
- Pik3cb (phosphatidylinositol-4,5-bisphosphate 3-kinase catalytic subunit beta)
- Rassf5 (Ras association (RalGDS/AF-6) domain family member 5)
- Serpine1 (serine (or cysteine) peptidase inhibitor, clade E, member 1)
- SLCO1B1
- Sostdc1 (sclerostin domain containing 1)
- Tnfrsf14 (tumor necrosis factor receptor superfamily, member 14 (herpesvirus entry mediator))
- Tnfrsf1a (tumor necrosis factor receptor superfamily, member 1a)
- Zdhhc9 (zinc finger, DHHC domain containing 9)
